Organism: Homo sapiens
Source: DisGeNET, all sources
Class: Disease or Syndrome

Score 0.1 to 0.3 (16):
- TNF (tumor necrosis factor)
- FAS (Fas cell surface death receptor)
- CPT1A (carnitine palmitoyltransferase 1A)
- CYP7A1 (cytochrome P450 family 7 subfamily A member 1)
- IL13 (interleukin 13)
- NFKB1 (nuclear factor kappa B subunit 1)
- NFKBIA (NFKB inhibitor alpha)
- PPARA (peroxisome proliferator activated receptor alpha)
- CCL5 (C-C motif chemokine ligand 5)
- SLC10A1 (solute carrier family 10 member 1)
- SREBF1 (sterol regulatory element binding transcription factor 1)
- NR0B2 (nuclear receptor subfamily 0 group B member 2)
- ABCB11 (ATP binding cassette subfamily B member 11)
- FGF19 (fibroblast growth factor 19)
- NR1H4 (nuclear receptor subfamily 1 group H member 4)
- NLRP3 (NLR family pyrin domain containing 3)

Score below 0.1, mostly text-mined (19):
IL6 CEACAM5 GPT HMOX1 IFNG IL1B IL10 IL17A KRT18 LBP MRC1 PROS1 SPP1 ADAM17 TNFRSF1A TNFRSF1B IL23A HAVCR2 CCR2

Disease: Acute alcoholic liver disease
UMLS: C0001306
